Organism: Mus musculus
Source: DIANA-TarBase v9

Targets supported by HITS-CLIP (1):
Smc2

microRNA: mmu-miR-6988-5p
